Organism: Bos taurus
Source: Gene Ontology annotations
Aspect: biological process
Evidence codes: ISS sequence or structural similarity

Genes annotated directly (1):
- PPIA (peptidylprolyl isomerase A): involved in, ISS

GO term: negative regulation of protein K48-linked ubiquitination
Any process that stops, prevents or reduces the frequency, rate or extent of K48-linked ubiquitination, a protein ubiquitination process in which a polymer of ubiquitin, formed by linkages between lysine residues at position 48 of the ubiquitin monomers, is added to a protein. K48-linked ubiquitination targets the substrate protein for degradation.
Identifier: GO:0061944
Parent terms: is a regulation of protein K48-linked ubiquitination; is a negative regulation of protein polyubiquitination
Regulates: negatively regulates protein K48-linked ubiquitination
